Organism: Mus musculus
Source: Enrichr library Allen Brain Atlas
Set type: genes expressed above or below the brain average in a brain structure
Resource: http://www.brain-map.org/

Up-regulated or higher (301):
Erbb2, Taf6l, Cd274, Zcwpw2, Amotl2, Kank4, Khk, Asah2, Pax8, Hmgxb4, Itga2, Erbb3, Hapln1, Eif5a2, C11ORF73, C9ORF50, Gemin7, Adamts5, Mdga2, Guca2a, Tet3, Rbks, Steap4, Dusp28, Gxylt1,
Fscn2, Vars2, Scfd2, Zfp511, Sun5, Ppl, Tnni1, Prox2, Nr2c2ap, Tmem245, Fbxo24, Itgb1bp2, Pabir2, Pwwp3a, Kank2, Trex2, Thg1l, Pex14, Ankrd16, Pstpip2, HIST2H2BF, Ctsk, Tekt5, Lrrk1, Rhbdd3,
Zup1, Syt3, Ccr7, Pom121l2, Blvra, Zmat1, Dscc1, Gimap1-gimap5, Kazald1, CST9L, Sdr9c7, Polg2, Gsc, Glud1, Slc38a9, Cmc1, Sema5b, Gpr63, Hoxc4, Cc2d1b, Bpifc, Plcd4, Angpt1, Slc22a8, Asb6,
Cenpl, Cdhr3, Nectin4, Impg2, Gstcd, Med4, Xdh, Cdx2, Nek4, Bckdhb, Dnlz, Spire2, Elmod3, Adam7, Pold3, Tpmt, Faf1, Hbp1, Ogg1, Rnaseh2a, Ing5, C3ORF20, Nat9, Ikzf1, Cdnf,
Sdf2, Siglec1, Gja8, Ddt, Fchsd2, Septin10, Otoa, Tpra1, Or1n2, Arhgap17, Nudt15, Adcy4, Aass, Rnase11, Rarres1, Zkscan2, Spice1, Myo1a, C2ORF82, Cacna2d4, Tbata, Ccdc154, Arpc1b, Hoxa2, Troap,
Tcaf2, Cited1, Evpl, Bcl7b, Mthfd1l, Thnsl1, Lrriq3, Chrac1, Pds5b, Ulk1, Cavin1, Rilp, Slc44a3, Ptpn7, Kirrel1, Prcp, Hspb2, Krt5, Cdkn2aip, Pigo, Pate2, Gbx2, Evi2a, Nog, Vsnl1,
Lpcat2, Kcnq4, C5ORF47, Scrt1, Ikzf4, Fnta, Aspg, Ido1, Gpr65, ZNF764, Higd1a, S100a3, Rpp14, Gen1, Reep4, Lsg1, Pnkd, Ccdc68, Plpp4, Slc46a1, B3galt5, C15ORF43, Iqcf5, Hapln4, Krt13,
Utp6, Gne, Nod1, Fbln7, Rab38, Usp25, Gas2, Arsi, Fam111a, Traf3ip3, Tbc1d2, Jakmip2, Fbxo40, KIAA1919, Saxo6, Capn2, Sfrp1, Cdca5, Gpaa1, Nipal1, Pcdhb2, C2cd3, Nr1h2, Pthlh, Zfp551,
Tent4b, Spag1, Dpys, Creb3l1, Lrrc49, Aanat, Parva, Tlr7, Rbm11, Bnip3, Trpm2, Litaf, Slc40a1, Pde1c, Eaf1, Tns4, Mrap2, Zc3h12c, Fermt3, Ghrh, Alms1, Cnfn, Cytip, Lrrtm2, Jmjd6,
Gp6, Fbxo5, Prmt3, Col4a6, Mmgt1, Il17d, Wdr81, Med20, Tgfbrap1, Rtp1, ZNF438, Chrng, Terf1, Gp2, Ndufs6, Polm, Dock8, Sart1, Cpvl, Pcdhb5, Tmem160, Mat1a, Plin4, Cep290, Chrnb1,
Qtrt2, Fam171a2, Nat10, Panx2, Timm17a, Serpinb12, Pnpla6, Comtd1, Casp9, Eci2, Hoxb5, Nup54, Phox2b, Gmnn, Nudt21, Ugt2a3, Dis3, Mapk6, Tacr2, Alkbh6, Ankrd9, Asf1a, M6pr, C9ORF173, Tktl1,
Hsd17b7, Zmym1, Dcaf10, Cfap263, Tigd3, Fmo4, Vash2, Sit1, Ptgfr, Gpr157, Tti2, Nr0b2, Wdr59, Tas1r3, Fut7, Slc13a2, Itk, Cblif, Cdh7, Kcnj13, Mab21l2, G6pc2, Nr1i3, N4bp2, Capn1,
Sfmbt2

Down-regulated or lower (300):
Ablim3, Adamts12, Adamts15, Agr3, Akt2, Anapc16, Apex2, Arid3b, Arpc2, Arpc3, Atg13, Atg9b, Atp8b3, Atxn7l1, Bbs4, Bex4, Bpifa3, Brip1, Btbd7, C12ORF10, C14ORF119, C14ORF79, C16ORF78, C1ORF174, C1ORF189,
C1qtnf2, C2ORF88, C8ORF76, C9ORF135, Cabp5, Cabyr, Cacna2d1, Camkk2, Ccdc117, Ccdc180, Cdc42ep4, Cdh11, Cdk20, Cdk5rap3, Ces4a, Cgref1, Chd3, Chd5, Chst10, Cnot6l, Cnpy4, Cntnap3, Col6a2, Copz2, Cpa3,
Cpne5, Cpxm2, Crim1, Crip1, Cryl1, Crym, Csgalnact1, Cyc1, Cyp17a1, Cyp7b1, Cyyr1, Dapk1, Dapp1, Dcaf7, Dctn4, Depdc7, Dgkg, Dhx30, Dhx8, Dnajc4, Dram1, Dsg4, Dynlrb2, Ebpl, Eef1b2,
Egfl7, Ehd2, Enox1, Enpp3, Erp44, Esco1, Fam117b, Fam120c, Fam76a, Fam81b, Fancl, Fbxl19, Fcgr2b, Fermt2, Ferry3, Fgf3, Fmnl3, Fmo1, Fos, Foxf2, Foxj2, Fsd1l, Fxr2, Fxyd1, Fyb2,
Gamt, Gata3, Gigyf2, Gjb4, Got1l1, Gpr132, Gpr83, Grip1, Gsto2, Gsx1, Gtf3a, Gtf3c2, Gucy1b1, Herc1, Hey1, Hnf1a, Hook1, Hpcal4, Hpdl, Hspa12b, Hspa1l, Ighmbp2, Il1rapl1, Irx1, Kcng3,
Kcnmb4, Khsrp, Klhdc8b, Kmt5b, Lars2, Lipc, Lrrc10, Lrrc19, Lrrc8d, Lrrn3, Lrtm1, Lsr, Ly6h, Lyrm4, Mamdc2, Marchf10, Marchf4, Mast3, Matn4, Mbd6, Mcfd2, Mcrip1, Mdm4, Mfap3, Mis12,
Mn1, Morc1, Morn1, Mrpl50, Msl1, Mttp, Myl1, Myo1b, Ncoa3, Nedd8, Nell2, Nhlh2, Nme7, Nodal, Noto, Nr2c2, Nr2f1, Nrarp, Nubp2, Nudt6, Oplah, Or10q1, Or10w1, Or11h6, Or52d1,
Osgep, P4ha1, Pank1, Pcbp4, Pcca, Pcsk1, Pdcd1, Pea15a, Pheta2, Phf13, Phyh, Pik3c2g, Plagl1, Plekhm3, Pnma2, Pnrc2, Poll, Popdc1, Pprc1, Prox1, Prr12, Prr14, Psme1, Psme3ip1, Psmg3,
Ptgs2, Ptk2, Ptk2b, Ptprn2, Ptpro, Qpct, Rab11fip3, Rab1a, Rad51c, Rc3h1, Rcn1, Rgl3, Rgs8, Rhag, Rhbdl1, Ripk3, Rnase9, Zfp36, Rpp25, Rps3, RSPH3, Rtl6, Rybp, S1pr1, Sap30bp,
Sar1a, Scn2a, Scn3b, Sec61b, Selenok, Selenow, Sema3c, Senp2, Sil1, Slc12a7, Slc1a3, Slc24a3, Gda, Slc25a42, Slc26a2, Slc26a7, Slc2a13, Slc35f4, Slc4a1ap, SLCO6A1, Smc1b, Snai1, Spcs1, Sqle, St18,
St6gal2, Stat6, Stx5a, Surf6, Syce3, Syt9, T, Taf12, Tbc1d10c, Tbc1d13, Tef, Tgfb1, Themis, Thsd1, Tmed1, Tmeff2, Tmem119, Tmem179b, Tmem209, Tmem74, Tmprss4, Tnfsf15, Tnfsf4, Toe1, Tollip,
Tpd52, Trit1, Trpm6, Trps1, Tsga13, Tsku, Tusc3, Txndc12, Upf3b, Upk3a, Usp4, Usp43, Vgll2, Vps54, Wls, Wrnip1, Wt1, Wwp2, Xrcc4, Xylt2, Zfp207, Zfp57, Zfp92, ZNF25, Zwint

Gene set: r7 part of spinal trigeminal nucleus, interpolar part
